Organism: Mus musculus
Source: Alliance of Genome Resources curated wild-type expression
Aspect: anatomical structure

Genes expressed here (1):
- Chrd (chordin): (TS23, RNA in situ) PMID:10767089

Structure: hindlimb digit 2 interphalangeal joint
Identifier: EMAPA:26448
Parent terms: is a hindlimb interphalangeal joint; part of hindlimb digit 2
